abolished protein localization to nucleus during cellular response to hydroxyurea
Schizosaccharomyces pombe, PomBase single-locus phenotype annotations

A cell phenotype observed in the vegetative growth phase of the life cycle in which the localization of a protein to the nucleus is abolished during a cellular response to hydroxyurea.

Identifier: FYPO:0004188
Synonyms: abolished protein localisation to nucleus during cellular response to hydroxyurea; abolished protein localization to nucleus during cellular response to HU; abolished protein localization to nucleus during cellular response to hydroxyurea during vegetative growth; protein localization to nucleus abolished during cellular response to hydroxyurea
Parent terms: is a abolished protein localization to nucleus during vegetative growth

Genes whose perturbation gives this phenotype (4):
- cds1 (replication checkpoint kinase cds1): cds1delta (deletion, microscopy) PMID:24478458
- rad24 (14-3-3 protein Rad24): rad24delta (deletion, microscopy) PMID:24478458
- rad3 (ATR checkpoint kinase Rad3): rad3delta (deletion, microscopy) PMID:24478458
- rgf1 (RhoGEF family guanine nucleotide exchange factor Rgf1): rgf1-9A (amino_acid_mutation, Not assayed or wild type, microscopy) PMID:24478458; rgf1-6A (amino_acid_mutation, Not assayed or wild type, microscopy) PMID:24478458; rgf1-PTTRdelta (partial_amino_acid_deletion, Not assayed or wild type, microscopy) PMID:24478458
